SNARE interactions in vesicular transport
Homo sapiens, miEAA, miRPathDB KEGG mature

microRNAs (6):
- hsa-miR-26a-1-3p
- hsa-miR-4445-5p
- hsa-miR-6731-3p
- hsa-miR-26a-2-3p
- hsa-miR-4643
- hsa-miR-3663-3p
